Organism: Homo sapiens
Source: Probes & Drugs

Targets (4):
- ALDH1A1 (aldehyde dehydrogenase 1 family member A1): biochemical pActivity 5.05
- ALOX15 (arachidonate 15-lipoxygenase): biochemical pActivity 4.9
- FFP: biochemical pActivity 4.5
- TGR: biochemical pActivity 4.95

Compound: NSC 174055
